Organism: Homo sapiens
Source: miEAA, GO Annotations indirect mature

microRNAs (1):
hsa-miR-155-5p

microRNA set: acetylcholine receptor activator activity (GO:0030549)
